# YUM70

Organism: Homo sapiens
Source: Probes & Drugs

Targets (11):
- ALOX12 (arachidonate 12-lipoxygenase, 12S type): biochemical pActivity 5.35
- AMPC: biochemical pActivity 5.55
- FBXO3 (F-box protein 3): biochemical pActivity 4.8
- HSP90AA1 (heat shock protein 90 alpha family class A member 1): biochemical pActivity 5.47
- HSPA5 (heat shock protein family A (Hsp70) member 5): biochemical pActivity 5.82; cellular pActivity 5.58
- HTT (huntingtin): biochemical pActivity 5.55
- KMT2A (lysine methyltransferase 2A): biochemical pActivity 4.35
- LMNA (lamin A/C): biochemical pActivity 5.55
- PF3D7_1443900: biochemical pActivity 5.35
- RORC (RAR related orphan receptor C): biochemical pActivity 5.88
- SKA: biochemical pActivity 5.93
